# PMC5677954-41536 2017 9 MOESM2 ESM.csv--MSX1 MSX1

Organism: Homo sapiens
Source: Enrichr library Rummagene transcription factors
Set type: gene sets mined from supplementary tables of open-access papers
Resource: https://rummagene.com/

Genes (41):
- AMER1 (APC membrane recruitment protein 1)
- BMI1 (BMI1 proto-oncogene, polycomb ring finger)
- CDX2 (caudal type homeobox 2)
- COL18A1 (collagen type XVIII alpha 1 chain)
- COMMD3-BMI1 (COMMD3-BMI1 readthrough)
- CRKL (CRK like proto-oncogene, adaptor protein)
- DDR1 (discoidin domain receptor tyrosine kinase 1)
- DNMT3B (DNA methyltransferase 3 beta)
- DVL2 (dishevelled segment polarity protein 2)
- DVL3 (dishevelled segment polarity protein 3)
- E2F3 (E2F transcription factor 3)
- E2F5 (E2F transcription factor 5)
- E2F6 (E2F transcription factor 6)
- ECE1 (endothelin converting enzyme 1)
- EFEMP1 (EGF-like fibulin extracellular matrix protein 1)
- EPHB2 (EPH receptor B2)
- GDF11 (growth differentiation factor 11)
- GNAI3 (G protein subunit alpha i3)
- HELLS (helicase, lymphoid specific)
- HOXA4 (homeobox A4)
- HOXA9 (homeobox A9)
- HOXC6 (homeobox C6)
- HOXC8 (homeobox C8)
- ITGB2 (integrin subunit beta 2)
- JAG2 (jagged canonical Notch ligand 2)
- LMO4 (LIM domain only 4)
- MECP2 (methyl-CpG binding protein 2)
- MEOX2 (mesenchyme homeobox 2)
- MTF2 (metal response element binding transcription factor 2)
- MYF5 (myogenic factor 5)
- MYOG (myogenin)
- PAX8 (paired box 8)
- PER1 (period circadian regulator 1)
- PLAGL1 (PLAG1 like zinc finger 1)
- PLXND1 (plexin D1)
- RBPJ (recombination signal binding protein for immunoglobulin kappa J region)
- SIM2 (SIM bHLH transcription factor 2)
- SLC13A1 (solute carrier family 13 member 1)
- SLC19A1 (solute carrier family 19 member 1)
- TBX5 (T-box transcription factor 5)
- ZEB1 (zinc finger E-box binding homeobox 1)

Study: PMC5677954
